Organism: Xenopus tropicalis
Source: Gene Ontology annotations
Aspect: biological process
Evidence codes: IBA biological aspect of ancestor

Genes annotated directly (2):
- iqgap1 (IQ motif containing GTPase activating protein 1): involved in, IBA
- tns1 (tensin 1): involved in, IBA

GO term: fibroblast migration
Cell migration that is accomplished by extension and retraction of a fibroblast pseudopodium. A fibroblast is a connective tissue cell which secretes an extracellular matrix rich in collagen and other macromolecules.
Identifier: GO:0010761
Synonyms: fibroblast cell migration
Parent terms: is a ameboidal-type cell migration
